Disease: complex cortical dysplasia with other brain malformations 14B
Species: Xenopus laevis
Database: Alliance of Genome Resources disease annotations
Description: A complex cortical dysplasia with other brain malformations that is characterized by strikingly restricted polymicrogyria limited to the cortex surrounding the Sylvian fissure and that has material basis in homozygous deletion of one 15-bp tandem repeat in a regulatory region of exon 1m of the ADGRG1 gene on chromosome 16q21.
Identifier: DOID:0080924
Synonyms: bilateral perisylvian polymicrogyria; bilateral perisylvian polymicrogyria with autosomal recessive inheritance; BPP; BPPR; BPPX; CBPS
Parent terms: is a autosomal recessive disease; is a polymicrogyria; is a complex cortical dysplasia with other brain malformations; is a intellectual disability; is a syndrome; is a Multiple Abnormalities
Evidence codes: IEA electronic annotation

Associated genes (2):
- adgrg1.L (adhesion G protein-coupled receptor G1 L homeolog): implicated via orthology, IEA based on ADGRG1 (Hsa)
- adgrg1.S (adhesion G protein-coupled receptor G1 S homeolog): implicated via orthology, IEA based on ADGRG1 (Hsa)
